endoplasmic reticulum-Golgi intermediate compartment
Canis lupus familiaris, Gene Ontology annotations

A complex system of membrane-bounded compartments located between endoplasmic reticulum (ER) and the Golgi complex, with a distinctive membrane protein composition; involved in ER-to-Golgi and Golgi-to-ER transport.

Identifier: GO:0005793
Synonyms: EGTC; endoplasmic reticulum-Golgi transport container; ER-Golgi intermediate compartment; ER-Golgi transport container; ERGIC; pre-Golgi intermediate compartment
Parent terms: is a intracellular membrane-bounded organelle; part of cytoplasm
Child terms with annotated genes: endoplasmic reticulum-Golgi intermediate compartment membrane (27); TRAPPI protein complex (1)
Aspect: cellular component
Evidence codes: IBA biological aspect of ancestor; IEA electronic annotation; ISS sequence or structural similarity

Genes annotated directly (3):
- CLN8 (CLN8 transmembrane ER and ERGIC protein): located in, ISS
- TRAPPC12 (trafficking protein particle complex subunit 12): colocalizes with, IEA | located in, IEA
- TRAPPC2 (trafficking protein particle complex subunit 2): located in, ISS; IEA

Genes annotated directly: is active in, IBA | located in, IEA (18):
- LRPAP1 (LDL receptor related protein associated protein 1)
- TMED3 (transmembrane p24 trafficking protein 3)
- COPG1 (COPI coat complex subunit gamma 1)
- MGAT4B (alpha-1,3-mannosyl-glycoprotein 4-beta-N-acetylglucosaminyltransferase B)
- TMED7 (transmembrane p24 trafficking protein 7)
- ERP44 (endoplasmic reticulum protein 44)
- NUCB1 (nucleobindin 1)
- TMED10 (transmembrane p24 trafficking protein 10)
- LMAN1 (lectin, mannose binding 1)
- YIF1B (Yip1 interacting factor homolog B, membrane trafficking protein)
- SLC35H1 (solute carrier family 35 member H1)
- SURF4 (surfeit 4)
- YIF1A (Yip1 interacting factor homolog A, membrane trafficking protein)
- NUCB2 (nucleobindin 2)
- LMAN1L (lectin, mannose binding 1 like)
- LMAN2L (lectin, mannose binding 2 like)
- GOLGB1 (golgin B1)
- COPG2 (COPI coat complex subunit gamma 2)

Genes annotated directly: located in, IEA (28):
- ANPEP (alanyl aminopeptidase, membrane)
- AZIN2 (antizyme inhibitor 2)
- CNIH4 (cornichon family AMPA receptor auxiliary protein 4)
- ECPAS (Ecm29 proteasome adaptor and scaffold)
- ERGIC1 (endoplasmic reticulum-golgi intermediate compartment 1)
- ERGIC2 (ERGIC and golgi 2)
- FN1 (fibronectin 1)
- GBF1 (golgi brefeldin A resistant guanine nucleotide exchange factor 1)
- HMGB1 (high mobility group box 1)
- HSPA5 (heat shock protein family A (Hsp70) member 5)
- INPP5B (inositol polyphosphate-5-phosphatase B)
- IST1 (IST1 factor associated with ESCRT-III)
- LMAN2 (lectin, mannose binding 2)
- MGAT4A (alpha-1,3-mannosyl-glycoprotein 4-beta-N-acetylglucosaminyltransferase A)
- MGAT4D (MGAT4 family member D)
- MPPE1 (metallophosphoesterase 1)
- NAT8 (N-acetyltransferase 8 (putative))
- P4HB (prolyl 4-hydroxylase subunit beta)
- PDIA6 (protein disulfide isomerase family A member 6)
- RAB37 (RAB37, member RAS oncogene family)
- RAB6B (RAB6B, member RAS oncogene family)
- SCYL1 (SCY1 like pseudokinase 1)
- SMO (smoothened, frizzled class receptor)
- STK17B (serine/threonine kinase 17b)
- STX17 (syntaxin 17)
- TRIP11 (thyroid hormone receptor interactor 11)
- VMA22 (vacuolar ATPase assembly factor VMA22)
- YIPF7 (Yip1 domain family member 7)

Genes annotated directly: is active in, IBA (4):
TMED6, TMED9, TMED11, LOC474642

Further genes annotated to more specific terms (17):
TMED1, TMED5, TMED2, A0A8I3P7X3, TM6SF2, VMA12, SPPL3, WHAMM, A0A8I3RU45, ERGIC3, LAMP5, STX5, VMA21, ASPSCR1, RAB2A, PLPP3, TRAPPC5
